Organism: Homo sapiens
Source: Enrichr library HuBMAP ASCTplusB augmented 2022
Set type: marker genes of a cell type
Resource: https://hubmapconsortium.github.io/ccf-asct-reporter/

Genes (101):
SYNPO CAVIN1 MRAP2 CPXM2 OLFML2A FZD4 CCDC80 GDPD2 RASIP1 COL14A1 LAMA5 LIFR TJP1 CCN2 ABCA8 YAP1 HSPA12B IL33 KALRN COL3A1 C1R GPX8 ARHGEF28 THBS2 PARVA
WSCD1 PDGFRA TEK SORBS2 PBX1 PDLIM3 TINAGL1 TNS2 PTPRB SLC7A2 VWF C1S LAMB1 HSPG2 GALNT15 ANTXR1 ROBO4 S100A16 P3H2 DAAM2 LIMCH1 SEMA3D SHE AKAP12 NRCAM
DCLK1 DENND2B MMRN2 FGD5 DDAH1 GPX3 CCN1 SPARCL1 PRELP CCDC3 SLCO2B1 ACVRL1 EXOC3L1 ARHGAP29 ADAMTS9 ADH1B LYVE1 KAZN SELENBP1 RERG GIPC2 MYLK EPHB4 NFASC CDH5
NES CALD1 ROBO2 OSMR PDGFRB CAV2 PDE2A SVEP1 LAMA2 TNC KCND3 RAI14 ITGA8 GUCY1A2 C7 PTPRH TMTC1 COL4A2 FAM153B C1orf115 SDK1 LILRB5 PITPNM3 DLC1 KCNN3
CAVIN2

Gene set: Myofibroblast cell - Spleen
